Organism: Homo sapiens
Source: Gene Ontology annotations
Aspect: molecular function
Evidence codes: EXP inferred from experiment; IBA biological aspect of ancestor; IDA direct assay; IEA electronic annotation; ISS sequence or structural similarity; TAS traceable author statement

Genes annotated directly (5):
- SLC25A15 (solute carrier family 25 member 15): enables, TAS PMID:10369256; EXP PMID:12807890; EXP PMID:12948741; TAS; 2 more
- SLC25A2 (solute carrier family 25 member 2): enables, EXP PMID:12807890; EXP PMID:12948741; IDA PMID:26403849; IBA
- SLC7A1 (solute carrier family 7 member 1): enables, ISS; IBA; IEA
- SLC7A2 (solute carrier family 7 member 2): enables, IBA
- SLC7A3 (solute carrier family 7 member 3): enables, IDA (has target start location external side of plasma membrane; has target end location cytoplasmic side of plasma membrane; part of L-ornithine import across plasma membrane) PMID:11591158

GO term: L-ornithine transmembrane transporter activity
Enables the transfer of L-ornithine from one side of a membrane to the other. L-ornithine is 2,5-diaminopentanoic acid.
Identifier: GO:0000064
Parent terms: is a L-amino acid transmembrane transporter activity
